# axonal fasciculation

Organism: Gallus gallus
Source: Gene Ontology annotations
Aspect: biological process
Evidence codes: IBA biological aspect of ancestor; IEA electronic annotation; ISS sequence or structural similarity

The collection of axons into a bundle of rods, known as a fascicle.

Genes annotated directly (5):
- CRTAC1 (cartilage acidic protein 1): involved in, IBA
- EPHB2 (EPH receptor B2): involved in, IEA; ISS
- EFNA5 (ephrin A5): involved in, ISS
- EPHB3 (EPH receptor B3): involved in, IEA; ISS
- EPHA5 (EPH receptor A5): involved in, ISS

Further genes annotated to more specific terms (3):
EPHA4, EPHA3, SEMA3A

Identifier: GO:0007413
Parent terms: is a neuron recognition; is a neuron projection fasciculation; part of axon development
Child terms with annotated genes: fasciculation of sensory neuron axon (2); fasciculation of motor neuron axon (3)
